# NCIH1975

Organism: Homo sapiens
Source: Harmonizome dataset DepMap CRISPR Gene Dependency
Set type: cell line
Association: gene-cell line associations by sensitivity of cell line to gene knockdown
Measurement: relative cell proliferation

Lung Adenocarcinoma cell line (Cancer Dependency Map)

Genes (543):
ABCA13, C7orf57, ZPBP, VWC2, ZNF713, SFMBT2, PNCK, OR51I1, CIPC, DNASE1L1, C7orf25, NFIL3, PRKCQ, UPP1, LANCL2, OR7D2, OR10A5, ZNF45, NKX2-1, NEGR1, SUMF2, LOX, PHKG1, OR52K2, ZNF443,
TRIM25, IER2, OR1F1, SPMIP7, NIPSNAP2, OR52J3, NOXRED1, MTFR1, STRADA, ACTL9, ZBTB10, RARG, MPP1, ZNF235, OR13C2, PRPF40B, FBXW9, ZNF260, MAN2B1, ZNF625, MAPRE3, GDI1, CALCRL, OR2T4, APOC2,
OR2Z1, C17orf67, WDFY4, ZNF653, ZNF20, ZNF561, ZNF763, RASL11A, TNPO2, F8, ZNF233, C22orf42, LETMD1, SEPTIN14, PIGG, KRTAP19-8, ABCC9, FAM86B2, KIF2B, PCNX1, ZNF224, SLC8A3, MAP3K12, COL5A3, LRP1,
UQCC5, TMEM187, PKD1L1, PMEL, GSTZ1, ZNF627, OR1M1, NPFF, ZNF292, GPX2, CDH3, BEST2, CERS4, OR5W2, FBXW10B, ZNF230, GNA12, DNAJA2, FBXL12, GARIN2, CLPTM1, TMED1, ZNF846, ZNF479, OR1J1,
EPHB4, PSPH, MTM1, OR2W1, P2RY11, PLPPR2, NUPR2, OR7G1, RXRA, MUC16, LARP4, RBM5, TMPRSS12, DAND5, BCAM, PAGE2, ACP5, OLFM2, DNAJC14, ZNF296, SPATA31A1, RBBP7, SLC3A1, OR5T3, RNF215,
OR3A1, ODAD3, ICAM3, KHSRP, GTSF1, PPP1R37, PCDH19, OR2AT4, FOXA2, OR2T5, NKTR, SBNO2, SYCE2, S1PR2, ESR2, AQP5, HTN1, RBM27, HPN, OR6P1, SEMA4A, APOC4, STX10, YIPF2, KRT6B,
RAB42, OR2W3, ZNF177, ARHGEF4, NGB, OR6B2, PPM1H, OR5M8, OR2M2, PPM1A, TCIRG1, DIPK1B, STX19, CHURC1, FKBP9, LACRT, MAST1, HBD, ZNF155, SLC11A2, RAI14, RAD23A, PPHLN1, SERTM1, GLCCI1,
NUDT2, ATOSA, DUSP9, QTRT1, COBL, PUS7L, VASH1, FOXE3, EGLN3, PRSS12, GDPD1, ANKFN1, ABRAXAS2, GANC, MTA2, OR7D4, SUN2, TNNI1, GAS2L2, H2BC7, CAPN3, ANGPTL8, PTBP2, KLHL28, GAB1,
MTMR4, PIP4K2C, NPR1, OR9K2, CALR, ALG9, PRMT7, KLHL29, SH3KBP1, SDR9C7, BASP1, CYB561D2, CDC42EP3, AKAP1, NAGS, OR5J2, C1QL4, MRGPRD, KBTBD4, PRSS58, ELAVL3, CALB1, SPANXB1, ZNF69, SLITRK4,
TPSD1, APOE, DNAJC22, DHH, GSTA1, CENPQ, E2F5, ZSCAN23, KYAT3, SULT1A2, H2BC10, NCOA3, FLNA, PVR, DNASE1L2, GPR176, PLEKHH1, ANGPTL6, RAB3D, HILPDA, THBS3, DPY19L3, OGDHL, EOLA1, PCDH11X,
PRR11, CCDC9B, EIPR1, ZNF226, GTPBP1, SLC25A23, TRAM1, ZNF285, CLEC5A, BRPF1, OR4C15, BHLHE22, VPS36, PADI2, ALG10, ZNF491, PXK, GOLT1B, ZGLP1, MBD3L1, LOXL3, OR7G3, PDZD4, PRAMEF1, OR9G4,
TRAPPC6A, SEC23IP, PRRT1, CYB561, OR52D1, CDHR4, UBL7, TMEM205, ALG5, ADCK1, TNFSF13, CHADL, GPR19, ZNF112, CX3CL1, DGKE, KLF1, ZNF227, EPCIP, ESCO1, RAB40A, CNNM4, AGRP, TGM7, WNK4,
FMR1NB, OXER1, SORD, NFIX, OR2B2, KMT2A, SLCO4C1, RBM6, CMSS1, LYPD4, ANKRD27, CD209, GALNT6, AGAP2, CCDC47, FAM170A, ATAD2B, ZNF433, GPR84, ZNF442, FIGNL1, IRF2BP1, MBD6, LIN37, PDXP,
DOCK11, POMT2, ABCC8, HSF5, TIAL1, SGPP1, NAXE, AGO4, DKK1, MAP1A, EGFR, NCOR1, PARP4, RCE1, RIMS2, ZBTB39, MITF, SLC44A5, ID3, PIK3R2, SHCBP1, NRDC, ESRP2, ZNF736, DISP2,
EDEM3, CISD1, FNDC3A, OR5V1, OR6C76, CYP4F3, VAT1, INHBC, METTL21A, COMMD6, SEMA3D, SLC6A8, ANK2, GPD1, DAZAP2, SYNGR3, AGAP9, HMGN4, RAB25, IGSF10, SMARCC2, OR1L3, CCNJ, UNKL, ANGPTL2,
ANKS6, EXOC3L2, ANKRD11, CENPO, HSPA13, DNAJC19, BCDIN3D, EMILIN1, CNOT11, SMOC1, ATF1, NKX6-2, RCOR1, TRMT1, ATP6V0E2, NIPA2, LRSAM1, GDA, OR5P2, C1orf50, CEP112, PTPRCAP, SLC16A7, SLC22A3, KDSR,
CLN5, HS1BP3, OR4M1, OS9, RGS6, CMPK2, JUNB, OR8D1, INAVA, CNOT4, TBX18, TSPAN31, DNAJC5B, FYCO1, ALKAL2, KCNQ4, GABRA5, USP15, SHC1, CPSF7, NR3C2, FBXO46, TKTL1, BIN2, KIF21A,
GGNBP2, LIMA1, ZNF576, MED12L, MB, RLIM, HOXC12, USP54, SLC61A1, POU6F1, TMEM185A, CEP95, MKRN2, FSBP, LRRC4, SAMD14, DDIT3, MARCHF9, CFAP92, ARHGAP5, LBX1, NELL2, C19orf38, DVL2, PRKCA,
FRG2C, KCNJ16, ZNF229, WRAP53, SPOCD1, DAG1, WASHC2A, STRC, STAT3, PRKACG, CYP4B1, ZSWIM8, ASNS, RAB3GAP2, ZMYM6, VWF, SSC4D, CDCA3, SLC25A35, HTRA3, ALG3, SCN5A, IGFBP6, OLFM3, GTF2IRD1,
SLC9A9, DLGAP4, CYBB, RASSF6, OR11L1, NACA2, EGLN1, FXYD2, FMN2, GSG1L, TMEM63C, CLDN17, GPR155, NRXN3, ENDOG, SMIM9, OR2B6, DOCK6, GAGE12H, CNGB1, FABP4, BGLAP, DTX3, ABTB1, KRTAP10-2,
GEM, EDNRA, ZNF225, HSPB1, TM2D2, ORM2, TRAPPC13, PDE1B, LEMD2, ELAVL1, DNAJC27, MRC2, OR10A3, SELE, TOMM20L, OR10H3, GRID2IP, SLC27A4, ZFAND2A, MYO10, MEN1, ABCD1, TPCN2, BHLHE40, ATG101,
NCF4, OR14J1, SUSD3, IDH3G, KMT5B, AKT1, ZNF136, SPCS1, STAC3, TMEM79, WDR83OS, LRRK2, FGF19, TNFAIP2, RAB37, NGLY1, GRM5, ALDH9A1

Link: https://depmap.org/portal/cell_line/ACH-000587
